Organism: Mus musculus
Source: miEAA, TransmiR Transcription factors precursor

microRNAs (20):
- mmu-mir-6961
- mmu-mir-1955
- mmu-mir-6992
- mmu-mir-6374
- mmu-mir-7039
- mmu-mir-3971
- mmu-mir-1936
- mmu-mir-6377
- mmu-mir-7225
- mmu-mir-6984
- mmu-mir-7227
- mmu-mir-7212
- mmu-mir-185
- mmu-mir-101c
- mmu-mir-7027
- mmu-mir-12194
- mmu-mir-7004
- mmu-mir-29b-1
- mmu-mir-29a
- mmu-mir-21a

microRNA set: Gata6
